Gene list: LINC01779
Species: Homo sapiens
Database: Enrichr library lncHUB lncRNA Co-Expression
Set type: genes whose expression correlates most with the named gene across public RNA-seq samples
Resource: https://amp.pharm.mssm.edu/lnchub/

Genes (100):
AKAIN1 AMPD2 APLP1 ATP1A3 B4GAT1 BEGAIN BEX1 BSCL2 CAMK4 CCDC184 CDH18 CDK5R2 CELF3 CELF4 CELF6 CHGA CHGB CHRNA3 CHRNB2 CHST7 COX4I2 CYB561 DBH DDC DGKK
DMRTC1 DMRTC1B DRD2 DUSP26 DYNC1I1 EEF1A2 EGFLAM EML5 FAIM2 FAM162B FAM163A FIMP1 GFRA2 GNG4 GPRASP1 HAND2 HCN1 HNRNPUL2-BSCL2 INA INSM2 ISL1 JPH4 KCNG4 L1CAM LIN7B
MAB21L1 MAP6 MAPRE3 MRAP2 NDRG4 NEUROD4 NLRP1 NT5DC2 PCBP3 PCSK1N PHOX2A PHOX2B PRCD PRLHR PROKR1 PTPRN RAB3C RALYL REEP2 RGS4 RIMBP2 RIPPLY2 RUNDC3A SCG2 SCG5
SCN3B SEZ6L2 SHF SLC10A4 SLC18A1 SLC18A2 SLC24A2 SLC6A2 ST8SIA3 SYP SYT4 TAGLN3 TCEAL7 TERF2IP TH TLX2 TMEM130 TMEM179 TMIE TMOD1 TSTD2 UCHL1 VAT1L VWA5B2 ZNF540
